Set: SOX6 human tf ARCHS4 coexpression
Species: Homo sapiens
Database: Enrichr library ARCHS4 TFs Coexp
Set type: genes whose expression correlates most with the named gene across public RNA-seq samples
Resource: http://amp.pharm.mssm.edu/archs4

Genes (298):
ZBTB8B SPTB ILDR2 RP11-526A4.1 SLC44A5 AC024560.3 LHX8 PAK5 TMEM178B MLLT11 GADL1 ZNF195 ZSWIM3 GSTA4 PIK3R3 QKI ANKRD26 PJA1 PATE4 RFX4 NPHP1 DMD INSL6 GABRA2 CRMP1
GAREM2 ABI2 ASPA BEST3 LHX2 ITGB8 SCN3A DENND2C GNG2 UNC80 TCF12 ASCL1 LRRC4 ARX GABARAPL2 MINAR2 AP000641.1 SYT5 NKX2-1 CHD7 AKR1B15 PHYHIPL PCDH15 HSPA4L LHX6
SIRT2 SRGAP2C RO60 NUDT3 SEMA5A NRXN3 ANKRD45 RP11-307A17.2 CCDC90B CACNB4 AFF2 GRIA4 RP11-111M22.2 ZNF713 FAM221A CRB1 BTBD17 TP53BP1 CCDC122 ZNF774 EFCAB6 ASB4 CBX5 NEK1 HECTD2
GPR137C ATF7IP GPR17 KIAA1328 CHD9 ZSCAN30 FSIP2 PRKN RIMKLB LRRC49 ZBTB20 UTS2B ANKRD36BP2 FEZ1 MAGI2 RP1-76C18.1 DCDC1 ARK2C KCNV1 SNCAIP RP11-17M15.2 AL135791.1 PDE4DIP RUFY2 ZNF471
ARMCX4 CYP46A1 TEX9 RP11-484L7.2 HTRA4 AL365202.1 SFTA3 PKIA TCF4 ZFPM2 SLC35F1 SRGAP1 ZDHHC15 ZNF292 FGD4 BCAN FAM228B SLITRK3 NCAN LDHAL6CP SPECC1 SRGAP3 ZNF254 NPAP1 MAP2
ST6GAL2 SLC14A2 RP11-124L9.2 LCORL ZNF268 RP11-646I6.3 ZNF708 TPTE2P2 IZUMO2 HTN1 SLC16A14 NPAS3 SPATA6L ZNF791 ATAD2B ZNF91 KMT2E MBD5 APC POU3F3 RPAP2 ZNF382 WNT7B RBM4B TTC3
SNAPC3 OR7D2 FOXG1 PIAS2 ANKRD12 JAM2 ZKSCAN1 CFAP221 MAGED4 ZNF891 LUZP2 RFTN2 CPEB4 C18orf32 KLHL24 AGO3 RIC3 LIX1 CSRNP3 DPYSL5 RBSN REV3L FAM13C CCDC88A DCLK2
PPP1R9A FAM110B EFCAB12 FZD3 FUT9 SCG3 SPAG16 TBCK PCDHB2 FRK SCRG1 TMEM236 NOL4 SLITRK2 FAM47E EPN2 RYR3 FXYD6 MIR9-1HG OSCP1 FAM181B ZNF429 RAB3IP N4BP2L2 FRMD4A
SCD5 ADGRB3 RFX3 ZNF462 DLX5 GSG1 NOS1 AC008072.1 RP11-6K23.1 SRRM4 PFN2 INTU GAD1 WSB1 TNR NHSL1 NXNL2 DYNAP ABCC9 SOX11 ABAT MYORG KIR3DX1 SOX4 ASB3
KLHL7 DNAAF9 DLX1 MTRNR2L12 DLL1 IFT81 MAGED4B PTPRZ1 ZNF658 LINC02898 BAZ2B PCDHAC2 SETBP1 LSAMP ZNF844 RSPRY1 CLN5 SNTG1 DLX2 ZNF677 SCN1A MARCHF6 PLPPR1 ZNF347 RADX
TRIM36 AKAP9 LHFPL3 ZNF737 SLC1A3 RP5-1000K24.2 PGAP1 CFAP69 SCRN3 ZNF250 SALL4P7 ZNF606 EFCAB3 ROBO2 MAPK10 TEX35 MYLK3 KBTBD12 GRIA3 ARHGAP28 ZNF611 NTRK3 JAKMIP2 TRIM2 CCDC144A
ASTN1 MIPOL1 CEP97 ATP6V1G1P7 MMP16 ASTN2 RP11-749H20.3 NUGGC FBXO15 ADAMTSL3 SPAG9 EPCIP TNKS TUBA1A PFKM FNBP1L FGF13 GALR1 EPPIN VEZT ZNF37A ZNF234 PDE1A
